Organism: Xenopus tropicalis
Source: Alliance of Genome Resources disease annotations
Evidence codes: IEA electronic annotation

Associated genes (1):
- rmnd1 (required for meiotic nuclear division 1 homolog): implicated via orthology, IEA based on RMND1 (Hsa)

Disease: combined oxidative phosphorylation deficiency 11
A combined oxidative phosphorylation deficiency characterized by neonatal hypotonia, lactic acidosis, death in infancy and in some cases respiratory insufficiency, foot deformities, or seizures that has material basis in homozygous or compound heterozygous mutation in the RMND1 gene on chromosome 6q25.1.
Identifier: DOID:0111481
Synonyms: combined oxidative phosphorylation defect type 11; COXPD11; infantile encephaloneuromyopathy, due to mitochondrial translation defect
Parent terms: is a autosomal recessive disease; is a combined oxidative phosphorylation deficiency
